Organism: Homo sapiens
Source: Enrichr library lncHUB lncRNA Co-Expression
Set type: genes whose expression correlates most with the named gene across public RNA-seq samples
Resource: https://amp.pharm.mssm.edu/lnchub/

Genes (100):
- ADCY2 (adenylate cyclase 2)
- ADCY8 (adenylate cyclase 8)
- ADCYAP1R1 (ADCYAP receptor type I)
- AHCYL1 (adenosylhomocysteinase like 1)
- ALDOC (aldolase, fructose-bisphosphate C)
- AMER2 (APC membrane recruitment protein 2)
- APBA2 (amyloid beta precursor protein binding family A member 2)
- APC2 (APC regulator of Wnt signaling pathway 2)
- B3GAT2 (beta-1,3-glucuronyltransferase 2)
- BAALC (BAALC binder of MAP3K1 and KLF4)
- CACNG7 (calcium voltage-gated channel auxiliary subunit gamma 7)
- CADM2 (cell adhesion molecule 2)
- CADM4 (cell adhesion molecule 4)
- CASTOR3P (CASTOR family member 3, pseudogene)
- CDH20 (cadherin 20)
- CTNND2 (catenin delta 2)
- DAAM2 (dishevelled associated activator of morphogenesis 2)
- DCLK2 (doublecortin like kinase 2)
- DTNA (dystrobrevin alpha)
- EEPD1 (endonuclease/exonuclease/phosphatase family domain containing 1)
- ENHO (energy homeostasis associated)
- FAM107A (family with sequence similarity 107 member A)
- FAM168A (family with sequence similarity 168 member A)
- FAM181B (family with sequence similarity 181 member B)
- FEZ1 (fasciculation and elongation protein zeta 1)
- FMN2 (formin 2)
- FOXI1 (forkhead box I1)
- FRMPD3 (FERM and PDZ domain containing 3)
- FUT9 (fucosyltransferase 9)
- GALNT13 (polypeptide N-acetylgalactosaminyltransferase 13)
- GFAP (glial fibrillary acidic protein)
- GPM6A (glycoprotein M6A)
- GPM6B (glycoprotein M6B)
- GPR75 (G protein-coupled receptor 75)
- GPRC5B (G protein-coupled receptor class C group 5 member B)
- GRIK4 (glutamate ionotropic receptor kainate type subunit 4)
- HEPACAM (hepatic and glial cell adhesion molecule)
- HEPN1 (hepatocellular carcinoma, down-regulated 1)
- IL17D (interleukin 17D)
- INSYN1 (inhibitory synaptic factor 1)
- IQCJ-SCHIP1 (IQCJ-SCHIP1 readthrough)
- IQCK (IQ motif containing K)
- JAM2 (junctional adhesion molecule 2)
- KCNJ10 (potassium inwardly rectifying channel subfamily J member 10)
- KCNN3 (potassium calcium-activated channel subfamily N member 3)
- KIF1B (kinesin family member 1B)
- KLHL25 (kelch like family member 25)
- KLHL32 (kelch like family member 32)
- LIX1 (limb and CNS expressed 1)
- LUZP2 (leucine zipper protein 2)
- MIR9-1HG (MIR9-1 host gene)
- MLC1 (modulator of VRAC current 1)
- MRO (maestro)
- MTSS2 (MTSS I-BAR domain containing 2)
- NCAM1 (neural cell adhesion molecule 1)
- NDRG2 (NDRG family member 2)
- NKAIN4 (sodium/potassium transporting ATPase interacting 4)
- NRG3 (neuregulin 3)
- NTRK2 (neurotrophic receptor tyrosine kinase 2)
- NTSR2 (neurotensin receptor 2)
- OGFRL1 (opioid growth factor receptor like 1)
- P2RY12 (purinergic receptor P2Y12)
- PACRG (parkin coregulated)
- PAQR6 (progestin and adipoQ receptor family member 6)
- PCYT1B (phosphate cytidylyltransferase 1B, choline)
- PEA15 (proliferation and apoptosis adaptor protein 15)
- PFN2 (profilin 2)
- PHYHIPL (phytanoyl-CoA 2-hydroxylase interacting protein like)
- PLEKHB1 (pleckstrin homology domain containing B1)
- PMP2 (peripheral myelin protein 2)
- PNPLA8 (patatin like domain 8, phospholipase A2)
- POU3F4 (POU class 3 homeobox 4)
- PPP2R2B (protein phosphatase 2 regulatory subunit Bbeta)
- PRTFDC1 (phosphoribosyl transferase domain containing 1)
- PSAT1 (phosphoserine aminotransferase 1)
- PURG (purine rich element binding protein G)
- QKI (QKI, KH domain containing RNA binding)
- RAB41 (RAB41, member RAS oncogene family)
- RFTN2 (raftlin family member 2)
- RFX4 (regulatory factor X4)
- RGMA (repulsive guidance molecule BMP co-receptor a)
- RND2 (Rho family GTPase 2)
- SALL2 (spalt like transcription factor 2)
- SCHIP1 (schwannomin interacting protein 1)
- SH3GL2 (SH3 domain containing GRB2 like 2, endophilin A1)
- SLC25A53 (solute carrier family 25 member 53)
- SLCO1A2 (solute carrier organic anion transporter family member 1A2)
- SMIM45 (small integral membrane protein 45)
- SNN (stannin)
- SPARCL1 (SPARC like 1)
- SPIRE1 (spire type actin nucleation factor 1)
- SYT11 (synaptotagmin 11)
- TAFA5 (TAFA chemokine like family member 5)
- THRA (thyroid hormone receptor alpha)
- TMOD2 (tropomodulin 2)
- TSC22D4 (TSC22 domain family member 4)
- TSPAN7 (tetraspanin 7)
- TTYH1 (tweety family member 1)
- WASF3 (WASP family member 3)
- ZBTB47 (zinc finger and BTB domain containing 47)

Gene list: LINC02764
